Bone marrow_CT2_CD8 T cell memory
Homo sapiens, Harmonizome dataset HuBMAP ASCT+B Annotations

Link: http://purl.obolibrary.org/obo/CL_0000909
Set type: cell type
Association: gene-cell type associations from curated genetic association studies
Measurement: association by various assays and literature curation

Genes (9):
CXCR6, ITGA1, CD4, CRIP1, CD8A, PDZD8, PRF1, CCR7, GZMB
